# GTP-dependent polyribonucleotide 5'-hydroxyl-kinase activity

Organism: Candida tropicalis MYA-3404
Source: Gene Ontology annotations
Aspect: molecular function
Evidence codes: IEA electronic annotation

Catalysis of the reaction: GTP + 5'-dephospho-RNA = GDP + 5'-phospho-RNA.

Genes annotated directly (1):
- LIG1 (tRNA ligase): enables, IEA

Identifier: GO:0051730
Synonyms: GTP-dependent polyribonucleotide kinase activity; GTP-dependent RNA 5'-hydroxyl-kinase activity; GTP-dependent RNA kinase activity
Parent terms: is a GTP-dependent polynucleotide 5'-hydroxyl-kinase activity
